Organism: Homo sapiens
Source: Human Phenotype Ontology gene annotations

Genes with this phenotype in their diseases (1):
- COL1A1 (collagen type I alpha 1 chain): Caffey disease (OMIM:114000)

Phenotype: Thickened cortex of the radius
Abnormally increased thickness of the cortical layer of the radius.
Identifier: HP:6000811
Parent terms: is a Thickened cortex of long bones; is a Abnormal morphology of the radius
